Relations of Homo sapiens ITIH3 in curated interaction databases, through Pathway Commons

ITIH3 interacts with CHMP4C (BioGRID) [PMID 31586073]; CST7 (IntAct/BioGRID) [PMID 28514442, 33961781]; EP300 (BioGRID) [PMID 21988832]; HNF1A (BIND) [PMID 14988562]; HNF4A (BIND) [PMID 14988562]; HSP90B1 (BioGRID) [PMID 33961781]; IKBIP (BioGRID) [PMID 33961781]; KCNA6 (BioGRID) [PMID 26186194]; KIF14 (BioGRID) [PMID 31586073]; LRRC47 (BioGRID) [PMID 33961781]; MAPT (IntAct) [PMID 26402096]; METAP1 (BioGRID) [PMID 33961781]; NGB (BioGRID) [PMID 31405213]; NTF3 (BioGRID) [PMID 26186194]; RAF1 (BioGRID) [PMID 36244648]; SPINT2 (HPRD) [PMID 9359851]; TGOLN2 (BioGRID) [PMID 26186194]; THTPA (IntAct/BioGRID) [PMID 26186194, 28514442]; TNFAIP6 (BioGRID) [PMID 33961781]; TUBB8 (BioGRID) [PMID 33961781]; TXNDC15 (BioGRID) [PMID 33961781]; ZRANB1 (BioGRID) [PMID 35944360].